Set: PMC10993167__F2
Species: Homo sapiens
Database: Harmonizome dataset PFOCR Pathway Figure Associations 2024
Description: Related regulators of N6‐methyladenosine (m6A), 5‐methylcytosine (m5C) and N7‐methylguanosine (m7G) are involved in the signalling pathways of drug resistance during tumour treatment (Pathway Figure Optical Character Recognition, )
Study: PMC10993167
Link: https://pfocr.wikipathways.org/figures/PMC10993167__F2.html
Set type: pathway
Association: protein-pathway associations extracted from figures in published literature
Measurement: association by literature curation

Genes (8):
ALKBH5 HOXA10 JAK2 METTL14 MMP10 MMP3 STAT3 WTAP
